Spermatogonial stem cell, Testis
Mus musculus, CellMarker 2.0

Cell Ontology: CL:0000089
Papers: Human Spermatogonial Stem Cells Scrutinized under the Single-Cell Magnifying Glass. Cell stem cell 2019 (PMID 30735645) | Sertoli cell-only phenotype and scRNA-seq define PRAMEF12 as a factor essential for spermatogenesis in mice. Nature communications 2019 (PMID 31729367)
Tissue: Testis
Condition: normal

Marker genes (7):
- Gfra1 (glial cell line derived neurotrophic factor family receptor alpha 1): experiment (PMID 31729367)
- Utf1 (undifferentiated embryonic cell transcription factor 1): review (PMID 30735645)
- Lhx1 (LIM homeobox protein 1): experiment (PMID 31729367)
- Id4 (inhibitor of DNA binding 4): experiment (PMID 31729367)
- Etv5 (ets variant 5): experiment (PMID 31729367)
- Fgfr3 (fibroblast growth factor receptor 3): review (PMID 30735645)
- Ret (ret proto-oncogene): experiment (PMID 31729367)
